embryonic/larval motor neuron
Drosophila melanogaster, Alliance of Genome Resources curated wild-type expression

Any motor neuron of the larva.

Identifier: FBbt:00007675
Parent terms: is a larval efferent neuron; is a primary motor neuron
Child terms with annotated genes: larval abdominal NB2-2 primary motor neuron (1); larval NB3-2 segmental nerve primary motor neuron (2); larval NB3-2 intersegmental nerve anterior root primary motor neuron (2); U neuron (20); abdominal segment motor neuron (10); larval external muscle motor neuron (7); larval internal muscle motor neuron (59); larval VUM motor neuron (21); larval A1-7-innervating SN motor neuron (4); larval A1-7-innervating ISN motor neuron (10)

Genes expressed here (17):
- Actbeta (Activin-beta): (larval stage, in situ reporter) PMID:28178568
- Cbp53E (Calbindin 53E): (third instar larval stage, immunohistochemistry) PMID:26167908
- DIP-alpha (Dpr-interacting protein alpha): (larval stage, in situ reporter) PMID:30714901
- eve (even skipped): (first instar larval stage, immunohistochemistry) PMID:26439528; (first instar larval stage, in situ reporter) PMID:26439528
- futsch (futsch): (wandering third instar larval stage, immunohistochemistry) PMID:25429138
- JhI-21 (Juvenile hormone Inducible-21): (third instar larval stage, immunohistochemistry) PMID:26805723; (early third instar larval stage, immunohistochemistry) PMID:26805723; 1 more
- Lkr (Leucokinin receptor): (third instar larval stage, in situ reporter) PMID:30457986
- lqf (liquid facets): (wandering third instar larval stage, immunohistochemistry) PMID:18796008
- mtg (mind the gap): (embryonic stage 17, immunohistochemistry) PMID:17901219
- Rab8 (Rab8): (third instar larval stage, in situ reporter) PMID:25800055
- rn (rotund): (larval stage, in situ reporter) PMID:16546084
- SH3PX1 (SH3 and PX domain containing 1): (wandering third instar larval stage, in situ reporter) PMID:26567222; (wandering third instar larval stage, immunohistochemistry) PMID:26567222
- Slob (Slowpoke binding protein): (third instar larval stage, in situ reporter) PMID:24133277
- Ten-a (Tenascin accessory): (wandering third instar larval stage, immunohistochemistry) PMID:22426000
- Ten-m (Tenascin major): (wandering third instar larval stage, immunohistochemistry) PMID:22426000; (wandering third instar larval stage, in situ reporter) PMID:22426000
- Toll-6 (Toll-6): (third instar larval stage, in situ reporter) PMID:25429138; (third instar larval stage, in situ reporter) PMID:28846707
- VGlut (Vesicular glutamate transporter): (embryonic stage 17, in situ reporter) PMID:25732830; (embryonic stage 16, in situ reporter) PMID:25732830; 4 more

Further genes annotated to more specific terms (75):
acj6 Adf1 Alh amn B-H1 B52 bchs beat-Ia caps cas CCHa1-R ChAT Con Cph ct dmrt99B dpr10 dpr6 eg elav exex Fas1 Fas2 Fas3 fd59A
ftz GlcAT-P GluRIA grn gsb-n hb Hey hkb Jra jumu kay kek6 Kr lbm Lim1 Lim3 lov Mad mid NLaz nocte Nrg orb2 per Ptp99A
RapGAP1 ringer robo1 run sd shakB side-VIII SNF4Agamma sNPF-R spir stan Tbh tj trol tup unc-4 unc-5 vg Vmat vnd Vsx1 wit zfh1 zfh2 zld
